regulation of neuron death (GO:1901214)
Danio rerio, FishEnrichr library GO Biological Process GeneRIF

Set type: genes linked to the term through PubMed papers that mention both

Genes (13):
- gba1 (glucosylceramidase beta 1)
- lmx1ba (LIM homeobox transcription factor 1, beta a)
- lmx1bb (LIM homeobox transcription factor 1, beta b)
- hmox1a (heme oxygenase 1a)
- prdx1 (peroxiredoxin 1)
- mcu (mitochondrial calcium uniporter)
- sod1 (superoxide dismutase 1, soluble)
- hdac6 (histone deacetylase 6)
- cat (catalase)
- mir155 (microRNA 155)
- coasy (Coenzyme A synthase)
- hdac3 (histone deacetylase 3)
- six7 (SIX homeobox 7)
